Signaling by PDGF
Homo sapiens, Harmonizome dataset Reactome Pathways 2014

Link: http://www.reactome.org/PathwayBrowser/#/R-HSA-186797
Set type: pathway

Genes (184):
MAPK3, IL6, FGFR1, PIK3R1, GSK3A, THEM4, MAP2K1, KRAS, ITPR2, PDGFB, AKT1, PRKACB, CD80, SRC, CRK, PDGFRB, FGF22, ADCY6, ADCY4, EGFR, COL4A3, PRKCE, COL4A2, YWHAB, COL6A6,
AKT2, BAD, PHLPP1, FGF1, PTPN11, PIK3CD, LCK, FGF17, BTC, TRAT1, NRG1, HBEGF, PDE1B, FURIN, HRAS, NRAS, PIK3R3, PDGFRA, SPP1, FGF20, COL6A5, NCK2, TYK2, PLAT, FGFR2,
FRS2, KITLG, PDE1A, CD86, CDKN1B, IL6R, MAP2K2, PRKAR2A, PRKCA, RASA1, PDGFC, PTEN, MDM2, COL4A5, STAT5B, AGO4, MAPKAP1, STAT3, ERBB4, FGF6, CDKN1A, COL4A4, NRG3, PRKCD, AKT1S1,
EGF, FGF2, KLB, COL9A2, COL9A3, ADCY5, GRB2, PDGFA, BCAR1, MOV10, CRKL, FGF23, IRS2, MAPK1, ADCY3, FGFR4, TNRC6C, PDPK1, IRS1, PRKCG, EREG, ADCY8, MLST8, ADCY2, FOXO3,
FGF18, ADCY7, MIR26A1, PDGFD, MTOR, PLG, NCK1, FOXO1, AGO3, PRKACG, VAV1, FGF10, GRB7, FYN, CD19, THBS2, COL4A1, TNRC6A, CALM1, NR4A1, STAT6, ADCY1, CREB1, THBS3, COL9A1,
CD28, FGF3, AGO2, PIK3CA, PDE1C, CHUK, PRKAR1A, GRK2, FGF4, ADCY9, CDK1, KIT, SOS1, ERBB3, COL6A2, FGF9, FGF5, FGF19, JAK1, COL6A3, GSK3B, JAK2, PRKAR2B, RPS6KB2, ITPR1,
FOXO4, RAPGEF1, THBS1, PRKACA, FGF16, NRG4, CAMK4, THBS4, STAT5A, CASP9, FGF7, TNRC6B, PHLPP2, STAT1, FGF8, MIR26A2, COL6A1, AKT3, PIK3CB, FGFR3, RICTOR, PLCG1, KL, IL6ST, GAB1,
ITPR3, PIK3R2, ERBB2, AGO1, RAF1, PRKAR1B, TSC2, NRG2, TRIB3
